COLQ (Homo sapiens): relations recorded in MSigDB transcription factor motif sets

COLQ has its expression controlled by ELF2; ESRRA; ETS2; GATA1; GCM1; GFI1; LEF1; NR3C1; RORA; STAT5A.